GO term: pre-miRNA binding
Species: Canis lupus familiaris
Database: Gene Ontology annotations
Description: Binding to a precursor microRNA (pre-miRNA) transcript, a stem-loop-containing precursor of microRNA.
Identifier: GO:0070883
Synonyms: pre-microRNA binding; precursor microRNA binding
Parent terms: is a RNA binding
Aspect: molecular function
Evidence codes: IEA electronic annotation; NAS non-traceable author statement

Genes annotated directly (4):
- BCDIN3D (BCDIN3 domain containing RNA methyltransferase): enables, IEA
- RAN (RAN, member RAS oncogene family): enables, NAS PMID:19965479
- TARBP2 (TARBP2 subunit of RISC loading complex): contributes to, IEA | enables, IEA
- TRUB1 (TruB pseudouridine synthase family member 1): enables, IEA
